Organism: Mus musculus (genes given as human orthologs)
Source: Harmonizome dataset Allen Brain Atlas Adult Mouse Brain Tissue Gene Expression Profiles
Set type: tissue
Association: gene-tissue associations by differential expression of gene across tissues
Measurement: gene expression by in situ hybridization

High expression (332):
MEX3C, GHDC, AMN, TRIP13, BTBD16, BPIFB3, MAP3K21, CEMIP2, GTF2H4, IL9R, OAZ3, ARHGAP29, LHFPL2, GGPS1, KLHL25, STAG3, SLCO1B3, RNF220, PTPN11, CES5A, PSTPIP1, VWDE, SHD, KNTC1, IRF6,
OR52I2, GFRA4, ACTL9, CBLN4, RIPPLY2, STX2, LRFN3, OR1J1, CAVIN4, LYPD6B, ADGRF5, KREMEN2, STX5, MYO15A, HSF2BP, PPIE, EPHA2, VAC14, WFDC1, MLYCD, C4orf51, OXNAD1, RPGR, NSMCE2, EPHA1,
TSGA13, DUSP12, IL5, ZNF665, IFT57, CDK1, B4GALT5, YWHAQ, FKBP10, C9orf152, CLDND2, LYPD6, IER3, SNX29, SLFNL1, NCAPG, LSM11, SURF6, FZD5, ZDHHC12, YDJC, LRRD1, AOC3, OTOP3, BTBD6,
INSC, ALK, XYLT2, THOC1, LCP2, PRAP1, DDX4, INTS4, ADGRF1, FGF16, TMEM45B, THAP7, TH, OR4K2, PDCD1, CHST3, WNT5B, NUDT13, DIO1, PRDM6, CD44, MBOAT1, CLEC14A, SLC22A2, RBMS3,
ZNF423, CTSW, DIPK1C, PLCB4, NELL1, SPATS1, C18ORF21, RIBC1, DISP3, TXNRD1, TNNT1, RXRG, RCN3, TPX2, ELF2, PEX2, GABRA4, BACE2, CTRC, CD93, P2RX7, SNAPC5, CLPTM1L, VWCE, CTNNA2,
TXK, TIPARP, REEP2, LCN8, ITGAE, MED12L, AHR, ZBTB6, RTP1, CTLA4, RGR, CGA, GALK2, SLC25A37, CLCF1, KLRB1, APOA1, SULT1C2, AXIN2, CNGA2, NDC80, CCDC146, CBX1, SNAPC2, TDP1,
SCUBE2, EML1, SCN2B, MRGBP, C1orf185, RECQL, NOXRED1, BUB1B, GDPD5, CTPS1, RNF213, RNASE10, TTLL10, GPR12, DUOX1, SCARF1, BOD1L1, SENP8, CCNE1, NLN, UCHL1, KIRREL1, ZSCAN21, PHEX, LSS,
PLXNB3, C16orf96, TMEM132C, TCF7L2, ABRACL, RHOB, HSD17B1, UNC45B, TSHB, ARL9, ABHD12B, GPHA2, SLFN12L, SLITRK3, ACOT13, GPR4, SPTLC2, TEKTL1, SRPK3, ADAMTS15, NRIP2, MAU2, STOML3, MEX3D, SLC6A16,
DDX20, PLEC, VANGL1, PMS1, ZCCHC7, PRMT7, LYPD8, IFNB1, DDHD2, TRPM6, SLC29A1, FAM110B, NME6, RRAD, GDF11, TUBA1B, BEND7, TNKS, SFMBT2, VAMP7, TBC1D14, AMOTL1, DEPDC1B, FEN1, SYTL3,
AGFG1, SECISBP2L, UNKL, GJB4, RHCG, TTC19, RGS16, ZNF22, TUBB2A, FBXL17, SLC36A4, SLC25A38, OR51B6, NT5E, SPAG9, ADARB1, DCBLD2, SLC28A1, HES3, ZNF296, APOLD1, RCCD1, RECQL4, JAM3, LTBP1,
ZDHHC22, FBXO9, POU4F3, CRYBG1, TBC1D23, EFNA4, NXPH1, PPP2CB, OR52B2, CHRNB2, NADK2, YBEY, GABRB2, WNT3A, PTGS1, TBC1D22A, NOTO, EDIL3, CENPP, GJC1, HLF, NCK1, PLA2G1B, CACHD1, NKAIN2,
MAK, SYT9, OPN3, ZFAT, POLA1, IL20RB, ARSJ, CIMIP4, ATM, IRAG1, TLR1, ITGB2, PLIN1, GIP, ARL5C, NARF, DDX28, CBLN2, PPP1R27, AIRIM, BICDL2, LBR, CHST2, MIEF2, SLC7A13,
RAB37, ARSK, B3GNT4, RHBDL2, PLCXD2, SYP, SACK1C, LOXL3, TGFBR1, MAGI3, WDR41, CXCL6, NTNG1, LRTM1, TMEM273, PPARGC1A, UPK1A, TFCP2L1, CNKSR3, SLC35E2B, ZYG11A, H2AJ, EPS15, ADAMTS19, APC,
UBE2E3, MRPS28, DSCC1, MICAL2, CSNK2A2, UGT2A1, RIMS3

Low expression (264):
FGF6, SLC67A2, LRIT1, CFI, AOX1, LRRK2, C17orf67, CYP24A1, CEP192, NRAS, TMCO4, FABP6, LGALS3, SLC9B1, RBP1, SPMIP8, PRLHR, GATA4, RGSL1, SIM1, LEP, ZBTB7C, RSPO2, PPIL6, TLR8,
ALOX12B, PLPPR1, DPP3, RABL3, PRKAA2, BLZF1, ALDH16A1, OR5I1, GCA, MRPS18C, KERA, ASTE1, AQR, ALPG, ADH1C, EXPH5, SLC30A10, TNIP3, CCDC80, TIGD4, DNASE2, GAB2, CCDC178, WFDC9, LCLAT1,
COMMD1, LAYN, RPL12, HTR5A, LCMT2, PRDX6, EPHX1, LIPH, CBLIF, ZNF474, SPEF2, AGFG2, ASB11, NFIB, ATF1, H2BC10, ELF3, CCRL2, TLE4, RBIS, ATL2, OR4E2, HYLS1, BTG3, GDF9,
CCT6B, ADRA2C, CIMIP5, PSMD12, SLC35D1, HPCAL1, SOX6, TADA2A, SLC44A5, TRPV2, GUCY2D, NUFIP2, TG, MIOX, CIMAP1C, TMEM185B, ZNF446, EIF4ENIF1, ADGRA3, CCR8, TRDN, TMEM255B, PRSS22, CDCA2, C20orf173,
C1GALT1, PLA1A, GBP7, CPA1, CKAP2L, B3GNT5, VSTM4, GCC2, ARMH1, NEURL1, OR4D6, CALML4, MYORG, DUSP13B, THBS2, FBXW9, INHBC, TINAGL1, KLHDC7A, ATAD2, MMP8, C12orf60, KDM5C, OR13G1, HYKK,
ACVR2A, APOBEC4, LGI4, SH3TC1, SSBP3, TSN, TOR3A, CLHC1, DDAH2, NMU, AKR1B1, TP53RK, YTHDF2, EML5, GLYCTK, TST, SNX5, USB1, CRTAM, SLC39A12, SNX4, SEH1L, BLOC1S3, PRSS38, CELA2A,
PPEF2, CCDC171, RNF41, NEK8, HPGD, CEL, LRRC72, TRPV1, CNTF, C2orf69, DUSP18, PDIA3, MMD2, RASSF1, ST8SIA4, POLL, NDST3, TMTC1, MCEMP1, RBBP8, HHAT, SEPTIN6, MRGPRX3, FSIP1, B3GALT1,
PRR23A, TAS2R40, GNS, FASLG, PRDM16, CLDN6, PIGC, CHMP2B, BSPRY, CYP2C8, PLSCR1, GABRA2, TERB2, TEX22, ZBBX, SFRP1, COL4A6, FREM2, NAGK, TAS2R46, OR7A17, HFE, CHST15, EPB41L1, NFIL3,
SMAD3, NUBP2, PSPN, DHX29, ZDHHC18, IL6, SP110, TOR1A, GPAM, GALNT7, GRPEL2, SURF4, RNF169, HPS4, KLK7, RGMB, C1orf115, CDKAL1, TMEM42, SLC43A1, BTK, KBTBD2, PELI2, EPGN, PAK6,
TAS2R7, SUOX, PLAC8L1, RNF139, TIGD3, PARD3B, ADAMTS12, RNASE2, RNF144B, OCA2, PADI1, GMIP, LAPTM4B, PDLIM4, NXN, ATP13A3, RBM47, ARMC2, HGS, TNFRSF11B, OXA1L, SLC22A12, BEND3, SPTLC3, C1QTNF3,
WBP2NL, BMP2K, MRPL24, PALMD, STEAP3, ZBTB10, CCNB2, FMO5, ATP6V0A4, TTR, SLC35F6, FXYD1, SLC15A3, PRELP

Set: parvicellular (lateral) subparafascicular nucleus
